neurotransmitter secretion
Danio rerio, Gene Ontology annotations

The regulated release of neurotransmitter from the presynapse into the synaptic cleft via calcium-regulated exocytosis during synaptic transmission.

Identifier: GO:0007269
Synonyms: neurotransmitter release; neurotransmitter secretory pathway
Parent terms: is a neurotransmitter transport; is a establishment of localization in cell; is a signal release from synapse; part of chemical synaptic transmission
Child terms with annotated genes: synaptic vesicle exocytosis (23); synchronous neurotransmitter secretion (1); asynchronous neurotransmitter secretion (1)
Aspect: biological process
Evidence codes: IBA biological aspect of ancestor; IEA electronic annotation

Genes annotated directly (2):
- lin7a (lin-7 cell polarity scaffold A): involved in, IBA; IEA
- pdzd11 (PDZ domain containing 11): involved in, IBA

Genes annotated directly: involved in, IEA (5):
- lin7b (lin-7 cell polarity scaffold B)
- syn1 (synapsin I)
- syn2a (synapsin IIa)
- syn2b (synapsin IIb)
- syn3 (synapsin III)

Further genes annotated to more specific terms (24):
- cadps2 (calcium dependent secretion activator 2)
- cadpsa (calcium dependent secretion activator a)
- cadpsb (calcium dependent secretion activator b)
- cplx1 (complexin 1)
- otofa (otoferlin a)
- rims3 (regulating synaptic membrane exocytosis 3)
- snap23.1 (synaptosome associated protein 23.1)
- snap23.2 (synaptosome associated protein 23.2)
- snap25a (synaptosome associated protein 25a)
- snap25b (synaptosome associated protein 25b)
- snap29 (synaptosome associated protein 29)
- snap47 (synaptosome associated protein 47)
- snapin (SNAP associated protein)
- stxbp1a (syntaxin binding protein 1a)
- sv2a (synaptic vesicle glycoprotein 2A)
- syt11a (synaptotagmin XIa)
- syt11b (synaptotagmin XIb)
- syt13 (synaptotagmin XIII)
- syt1a (synaptotagmin Ia)
- syt2a (synaptotagmin IIa)
- syt2b (synaptotagmin IIb)
- syt5b (synaptotagmin Vb)
- syt7a (synaptotagmin VIIa)
- syt7b (synaptotagmin VIIb)
